Organism: Homo sapiens
Source: Harmonizome dataset NURSA Protein Complexes
Set type: protein complex
Association: protein-protein complex associations by identification of protein in complex recovered using IP-MS
Measurement: protein complex by immuno-precipitation followed by mass spectrometry

Genes (37):
- ACTG1 (actin gamma 1)
- ACTG2 (actin gamma 2, smooth muscle)
- DCD (dermcidin)
- DDX17 (DEAD-box helicase 17)
- DDX5 (DEAD-box helicase 5)
- DIP2B (DIP2 acetate--CoA ligase B (putative))
- EXOSC6 (exosome component 6)
- FLNA (filamin A)
- FN1 (fibronectin 1)
- HNRNPU (heterogeneous nuclear ribonucleoprotein U)
- HSPA1B (heat shock protein family A (Hsp70) member 1B)
- HSPA2 (heat shock protein family A (Hsp70) member 2)
- HSPA5 (heat shock protein family A (Hsp70) member 5)
- HSPA6 (heat shock protein family A (Hsp70) member 6)
- HSPA8 (heat shock protein family A (Hsp70) member 8)
- LMNA (lamin A/C)
- LOC729696
- MAD1L1 (mitotic arrest deficient 1 like 1)
- MKI67 (marker of proliferation Ki-67)
- MYH9 (myosin heavy chain 9)
- NUCLEOLIN (nucleolin multifunctional protein)
- NUMA1 (nuclear mitotic apparatus protein 1)
- PCMT1 (protein-L-isoaspartate (D-aspartate) O-methyltransferase)
- POLR2E (RNA polymerase II, I and III subunit E)
- RARS1 (arginyl-tRNA synthetase 1)
- RFC2 (replication factor C subunit 2)
- RPL13 (ribosomal protein L13)
- SRRM2 (serine/arginine repetitive matrix 2)
- TDRD12 (tudor domain containing 12)
- TMPO (thymopoietin)
- TOP2A (DNA topoisomerase II alpha)
- TOP2B (DNA topoisomerase II beta)
- TUBA3E (tubulin alpha 3e)
- TUBB (tubulin beta class I)
- TUBB2A (tubulin beta 2A class IIa)
- TUBB6 (tubulin beta 6 class V)
- XRCC6 (X-ray repair cross complementing 6)

Set: BL1664 ()
